Organism: Homo sapiens
Source: Harmonizome dataset GO Biological Process Annotations 2025
Set type: biological process
Association: gene-biological process associations from curated gene annotations
Measurement: association by literature curation

Genes (8):
- FOXE1 (forkhead box E1)
- HOXD3 (homeobox D3)
- NKX2-1 (NK2 homeobox 1)
- NKX2-5 (NK2 homeobox 5)
- PAX8 (paired box 8)
- SIX1 (SIX homeobox 1)
- TBX1 (T-box transcription factor 1)
- TG (thyroglobulin)

Gene list: thyroid gland development
The process whose specific outcome is the progression of the thyroid gland over time, from its formation to the mature structure. The thyroid gland is an endoderm-derived gland that produces thyroid hormone. (Gene Ontology, GO_0030878)
Link: http://amigo.geneontology.org/amigo/term/GO:0030878
